Organism: Rattus norvegicus
Source: Rat Genome Database disease ontology annotations
Evidence codes: ISO sequence orthology

Genes annotated directly (1):
- Mmadhc (metabolism of cobalamin associated D): ISO from ClinVar; ISO from OMIM

Disease: Homocystinuria-megaloblastic anemia cblD type
Identifier: DOID:9009229
Synonyms: HMAD; Homocystinuria, cblD type, variant 1
Parent terms: is a Homocystinuria-Megaloblastic Anemia
